hspb1
Homo sapiens, Harmonizome dataset GeneRIF Biological Term Annotations

heat shock 27kDa protein 1. The protein encoded by this gene is induced by environmental stress and developmental changes. The encoded protein is involved in stress resistance and actin organization and translocates from the cytoplasm to the nucleus upon stress induction. Defects in this gene are a cause of Charcot-Marie-Tooth disease type 2F (CMT2F) and distal hereditary motor neuropathy (dHMN). [provided by RefSeq, Oct 2008] (NCBI Entrez Gene Database, 3315)

Set type: biological term
Association: gene-biological term associations from literature-supported statements describing functions of genes
Measurement: association by literature curation

Genes (8):
- CDK5 (cyclin dependent kinase 5)
- CRYAA (crystallin alpha A)
- CRYAB (crystallin alpha B)
- HSPB1 (heat shock protein family B (small) member 1)
- HSPB6 (heat shock protein family B (small) member 6)
- HSPB7 (heat shock protein family B (small) member 7)
- HSPB8 (heat shock protein family B (small) member 8)
- TBP (TATA-box binding protein)
